Organism: Homo sapiens
Source: TFLink, small- and large-scale evidence (part 1 of 4)

Targets (11763):
SCARF2, WNT5B, MMP9, PLPP3, CIAO2A, RSPH10B, REPIN1, DEDD, ITGA3, AKR7A2, MARK1, NUCB2, ROM1, INSR, ETV2, ETS1, ULK4, ATXN7, NPM1, UBA52, MRPL34, PRNP, WWP2, ESR2, PIGQ,
CDC14A, FTSJ1, APOLD1, KLHL11, UBE2D1, GPS1, SEPTIN2, CERS5, TFEB, ABCC10, KMT5A, CD40, TGDS, MRPL17, FERMT2, ZNF35, ZC3H11A, MYO7A, TRAM2, RFC4, SPG7, UROS, SCUBE1, NGFR, HOOK2,
CAD, DYNC1I2, ARMH1, SIMC1, ZNF579, ZNF713, CRLS1, RUSC2, COPS2, TCEAL8, EFNA3, CAMK2N1, MAN1B1, INIP, BTBD3, PDLIM1, SNAP23, YAE1, WDR97, PCYOX1, RWDD2A, ARL4D, LSM2, STX16, CCDC59,
GNS, MARCHF8, ZNF213, GFI1B, FRMD4B, GMEB1, ATG3, TMEM82, RAD50, KCNG1, GAK, ZBTB37, HOXC13, ZKSCAN1, AP3M1, CFAP20, SYT14, HNRNPD, AFAP1L2, PARD6A, L3HYPDH, MED18, PARPBP, STEAP4, GGA2,
POLE4, TEF, STAC2, CD72, PRRT3, DIAPH2, NSUN6, CCL25, AIRE, FAM193A, VEZT, ZC3H13, TMEM258, CRKL, MMUT, SDF4, LRRC37B, RABGGTB, RELCH, SLC25A25, LIN37, EEPD1, DENND4C, TMEM200A, RANBP2,
ATG12, PRKAG1, HBP1, OTUB1, NUCKS1, NUBPL, SLC20A1, ITK, MCM10, AKIRIN1, HSPA1L, ATP5MC1, RAB11FIP5, OXT, EOLA1, SLC30A7, SSBP4, LRRC8B, MAP3K3, PRDM6, TBXT, SKA1, TUBG1, SMARCE1, DENND3,
GSE1, HERC5, CCNB1, ARF6, HMX1, SGO2, PXMP2, CSDE1, KCMF1, CP, RPS27, ZNF571, LRRC57, NMNAT3, ZNF354B, MBD6, C2orf68, RPL5, PSMD4, UGT2B7, ARL16, BSDC1, UCK2, MYADM, RNF227,
SIN3B, FBXO17, CWC27, PNLDC1, CRIP1, SEMA4F, U2AF1L4, TRAPPC11, PTPMT1, RTL6, OTUD7B, ZNF555, MED22, PIGS, KRT80, LXN, TOM1, CDC42BPA, CIAO1, TASOR, C1QBP, GTF2H4, GSDMA, RPL28, AKAP5,
NUFIP1, UBE2I, KCNJ4, GDF6, ITGB1, TUBB, SH2D2A, ANKRD62, GPRIN1, TAF4, INSIG1, OSCP1, C1orf52, PARG, ZC3H11D, INTU, MRPS18A, FHIP1B, MARK3, ZNF205, MZT2B, SLC12A5, SPEF2, SCAF4, CCDC71,
C1orf159, PCGF2, VASN, MTRF1L, GABPB2, SSBP1, ZNF383, FCHO2, RFX1, INCENP, TMEM117, PSMA7, PRKCD, MARCHF4, THUMPD2, VKORC1, DCUN1D3, PDGFB, FAAP20, ZNF222, MOCS3, TIMM50, LCOR, TEX44, HNF4G,
TMEM129, DNAJC27, USHBP1, HM13, EID3, VWA3B, MITF, NKRF, BRD2, JMJD4, MED4, SDCBP, LRP3, ATAD2, HMGB1, PDHB, PTPN21, RAP1GAP2, NAALADL2, TRAK2, CDC6, CGGBP1, RANBP9, PGCKA1, IL5,
BIVM-ERCC5, RNF11, ABHD3, STPG1, HIF1AN, SGK3, MINDY4, KCTD14, RBM12B, TNKS2, RTN4IP1, RAB4B, DHFR, H2BC21, GLOD4, ALDH3A1, ATXN2, ZNF180, SLC9D1, VPS53, PLGRKT, BCL3, TARBP1, NARS1, NELFCD,
NUTF2, RPL21, KAT6B, VDAC3, ZNF76, ZNF439, ASMTL, GCH1, DUS3L, TASP1, ARHGEF18, TMEM150B, COX4I1, SF3A1, POLR2J3, SSTR5, PEX6, SHMT1, GNPAT, MAMSTR, KDM5B, MRPL40, PRKAR1A, STMND1, ESRRA,
KIF18A, GRIN1, PCGF3, STC2, SHISA4, MINDY3, RFWD3, PIF1, SLC35F2, SYF2, CHUK, ARMC8, SUPT7L, C19orf25, CHST11, ATP1B1, DPM3, FAM76B, FNBP4, SIPA1, TMEM62, MLF2, ACTR3B, ZNF8, IL1R1,
PAFAH1B1, RHOC, LUC7L, AP1S2, FAM169A, TBCB, ZNF584, VPS11, TAF9, ZWILCH, NLGN2, GIT2, FOLR1, UQCR10, GOLM2, SLC71A3P, CEP126, STKLD1, LATS1, IDH3A, RACK1, ZNF441, LHX4, HMG20B, NR6A1,
RUNDC3A, ARHGEF28, AKAP11, SYK, CYB561D1, LUC7L2, RHOT1, SNX27, BAZ2A, ZNF740, GRK6, SUPT6H, DHDH, HPF1, TTC23, NAA35, DLX6, HHAT, PIGU, GALNT15, EEF1AKMT2, ITPKC, NOXO1, ST3GAL4, NGLY1,
ADAMTS7, TM6SF2, DPY19L2, GRHPR, KPNA4, RNF213, ECSIT, PLXNA4, COX14, METTL21A, TSN, OSGEP, GTF3C3, CXorf58, ZNF783, SASS6, DOK1, MARCHF10, TRMT11, GNG7, GALNT9, ZFTRAF1, RUVBL1, SMU1, FUNDC1,
DNAJC6, PARL, ANXA6, TMEM120B, TIA1, DAP3, RPS19, ELOVL1, NTF4, KDM5C, H6PD, CD70, ZBED8L, C1orf35, TSNAX, CCDC68, SLC25A44, LAD1, ARHGAP9, UBE4B, GNPTAB, PTPRM, BRF1, PM20D2, RXRA,
CSNK1G1, SUMF1, MRPS17, GTF2E2, IFT25, TYW2, PPT2, COPB2, GRIPAP1, TM2D1, VGLL3, PRICKLE1, GTPBP6, OSBPL5, ZNF33A, TMEM232, HELZ2, SDC1, TAP1, DPH7, PPP5C, RITA1, SMAD2, NFKBIB, FAIM,
DTD2, SLC5A6, UBR4, CSNK2A1, GFM2, SLC45A4, RAPGEF6, GPR176, MKNK1, LIMD2, TAF5, PRKAR2A, L3MBTL1, SOCS5, FHIP2B, PPP1R14B, CPT1C, HGS, HRH3, RASAL1, SRP54, RRP15, ADIG, CDC73, PPP6R2,
ADCY4, VARS2, DONSON, DRD2, XKR6, UBR1, ITGB8, MTMR4, PDGFA, PDE8A, TRIP13, SENP5, NUP160, RPS27L, PANK2, MED13, METAP2, CNOT10, MRPS23, RAB7A, APPL1, BRD3, CABCOCO1, TMEM160, HMGA1,
C21orf58, NCLN, DEAF1, CPNE5, PHRF1, KIF12, CCPG1, WDR89, NRF1, EHBP1, NEK6, PABIR1, SEC31A, SLC17A9, SLC67A2, ZNF397, CSE1L, RPL36A, CYP20A1, IGFLR1, FHAD1, LMF2, KANSL1, CENPA, SLC9B1,
SAC3D1, PPAT, SPRED2, MAU2, EMC2, ALDH1A2, PPP6R1, ONECUT2, FOCAD, CIMAP1B, SESN1, ZNF580, MTHFD1, WASHC3, AQP3, DHODH, LIPH, PPP1R3D, DTWD1, MTMR9, UTS2R, UCN2, LCA5L, FANK1, STAT4,
ADAT2, ARHGAP19, ARHGAP27, ARMC9, SMCHD1, ITPR2, FTSJ3, CNNM4, COL24A1, ZNF503, YIPF3, UTP15, KRTCAP3, CMTM3, GAL3ST1, TXNDC9, SPTBN5, KIAA0232, DPF1, OLA1, USP10, MYCL, MYOM2, SIGLEC15, EIF3E,
GFUS, DHRS7, POR, HSD17B10, RRP8, ALDH1L2, ERI1, GRID1, LSM11, LGI2, MINDY2, TNNI2, CWF19L1, RLIG1, ZMYM5, REXO5, FXYD3, GLIPR1L1, BIN3, SRPRB, TSEN34, C5orf24, B3GNT5, SCX, PAK1,
WHRN, ZBED11, CRYGC, TDRD3, MED9, KIFC3, PSEN1, IER3, CENPH, TRIM33, BBS2, ERLEC1, CDKN2AIP, PSMG3, CCDC12, MSANTD2, KIF11, TP53, MTHFD1L, SLC13A5, CAP1, BTK, ZNF20, SDCCAG8, EVI5,
KLRD1, CLCN2, BOLA1, BLMH, IGFBP3, HNRNPH3, SF3B5, REEP3, RBM17, ORMDL1, TOR2A, STX6, EXOC4, ABRAXAS1, TNNC2, PARD6B, FAM50B, RPL36, EIF4ENIF1, ETFA, H2BC4, ELOVL5, CSNK1A1, PJA1, ASPM,
KDM1A, TJP2, TMEM263, KGD4, ARGLU1, ZNF626, HMGB2, RTN4RL1, CORO7-PAM16, SYT1, FYCO1, TOMM6, DGCR2, TMEM116, SPSB2, PRSS12, PDZD2, TLE6, MRPS18C, ZG16B, TENT5A, GFAP, ANAPC10, IFI27L1, ZBTB7B,
LETM1, APPBP2, CAMKMT, NBPF9, ASB6, STUB1, ZNF280C, MAGED1, SDK1, SEMA4B, SOCS7, SMARCA5, ARAP1, SERTAD2, EIF2A, FITM2, SELENOF, MRPL38, PDS5A, SLC25A36, SIRT4, FEM1C, NDC1, SF3B6, ARHGEF10,
ZSCAN31, NUP155, TBC1D13, ZDHHC21, HELQ, CTBP2, ALCAM, CD68, ZNF268, UBE2S, RHPN2, DPY19L4, ADAMTS18, RAD18, NOTUM, SNAP25, APOL6, HACE1, KCNH2, SPINT2, VIPAS39, PDE11A, GLRA3, SLC30A5, HIPK2,
PCDHGB7, HNRNPA0, UTRN, SLC25A28, ZNF781, SLC35E3, METTL23, ETV4, ANKRD39, DNAAF8, PPA1, SCN3B, CNOT7, ZNF841, C14orf119, ZFYVE16, KNTC1, STYX, DCLK3, SRSF6, ELOC, PLEKHB1, RBM45, AHNAK, DGLUCY,
WBP4, NDUFV2, PRSS27, RTKN, IFI27L2, RAB15, DPAGT1, CLPP, CARNS1, SCAF1, TAF8, CCNO, TXNDC17, NDUFA7, SH3BP2, WDR82, PRXL2A, FAM53C, TMEM65, SLX4, ALG10, TGIF1, CBFA2T2, HEBP1, CEP55,
C18orf54, ERMP1, MRPL10, ZNF337, ZNF346, MICU3, TTLL6, GPN3, GLI2, CCZ1B, ASB1, POM121, CCDC57, EPO, NAGA, CDCP2, CDC37, BPIFB2, MCCC1, POLR2H, ETV3, MYL12A, ZNF691, NEMP2, MAGEA12,
EPHA10, SIKE1, GLTPD2, SNRNP40, ADCY6, PERP, SNTG1, EML4, CDK12, SPRYD4, FIZ1, ATIC, ST8SIA2, TDRD9, CNIH4, COPS5, LDAH, VPS72, UBE2A, TMBIM6, EIF2S1, SRBD1, ALYREF, ZDBF2, MZT1,
ARPIN-AP3S2, LEPROTL1, CFAP221, NR0B1, BCKDK, LMF1, KLHDC1, M1AP, ELAVL2, INKA2, SP8, BRI3BP, PHF6, TOP3B, HSPD1, PDCD4, MPC1, BTRC, DDX25, SNAP29, LYRM1, EML1, MEGF8, ATG2A, HGD,
PLSCR4, PRDM15, CSTF1, VRK3, ZNF582, EYA4, ACBD7, ALOXE3, EIF2AK2, SERINC4, ZNF782, IGF2R, ALKBH1, IFT57, ZNF544, ABHD5, B2M, RAB11FIP2, EML5, CETN2, PROSER2, HNRNPA3, ACVRL1, BCCIP, TBC1D22B,
ZFYVE1, PBLD, AOX1, AGRN, FLII, YPEL4, NOP56, FBXL20, CDK11A, TLE5, WSCD2, MEIG1, KIAA2013, PSORS1C1, RNF32, PCK2, AMER3, CHST13, AP5Z1, MBOAT7, CD163L1, PLIN3, TM7SF3, PITPNM3, DEPP1,
SUZ12, ACTL6B, RPF2, RNH1, EPRS1, CCDC86, MTARC2, NRAS, RALGPS1, PRPSAP2, DPM2, MED23, TTC39C, TOMM40L, COMMD6, GLIS1, ANKIB1, TMEM273, TPBG, GSK3A, TRAPPC9, PSMC1, SLC39A14, PGF, C2orf81,
ZNF606, BICD2, STARD3NL, SPOCK1, MAPK1, C9orf72, NFATC4, CEP170B, RP9, BBS5, ENO3, CNOT6, PROX1, CBX3, EEF1A1, SETD1A, CFLAR, SC5D, ALKBH8, CNTRL, PNMT, IL6R, CCDC85B, NBR1, PIM1,
TSLIG3A, ARNT, AIMP1, FOSL1, PAQR9, SMKR1, NDUFB8, TRIO, RFC3, POLR3E, NT5C, PRR14, HERC3, ZNF516, WDR38, NPTX1, PDCD1, SKA2, KRT7, TRIM66, CCDC121, DYNC1LI1, CDK8, PLEC, ADAM11,
H2BC12, RBBP6, MSI2, TMEM185A, KCTD17, TMSB15A, CFAP97D1, EBP, TMEM8B, CHTF8, PPP1R12C, TRIM4, CEP112, DEGS2, SMARCAD1, C4orf46, DNAL1, GNAS, CYP46A1, RDH11, KLHDC7B, TSPYL2, ALDH1L1, MARCHF3, PAOX,
POMT2, YES1, CUEDC2, STAT6, LRPAP1, PYCR2, WDR4, CLK4, TFAP2C, NRSN2, RUFY1, OXSR1, GK5, PALM2AKAP2, LTBR, TRERF1, FNDC5, NELFB, UBIAD1, RSPO4, GALM, MEST, TLCD2, PHOSPHO2, PRSS22,
SMAD5, FAAH, TCAIM, SMG1, GJC1, TIPIN, OSR2, PRPF6, RABEPK, SNX2, PCMTD2, ERFE, EPM2A, RANBP10, SPESP1, MRPL54, IL20, VILL, PHKB, STAT2, NFU1, SLC44A1, ANKDD1B, CXXC5, OCIAD1,
STAT3, BLZF1, PDIK1L, PRKAB1, DMTN, GAREM2, MRPL57, GLS, UCKL1, CAPNS1, PAK6, C11orf68, HEATR6, BTBD10, PHB1, DAW1, LARS2, MLH1, PCLAF, LINC03040, S1PR2, HINT2, RSL1D1, PRDM4, MIPEP,
ZNF670-ZNF695, POP4, TOR3A, FBXO2, FOXK2, ZNF564, ZNF121, LZTR1, TLX3, KRT10-AS1, WDR59, C17orf100, MVD, LYSMD1, MAPKBP1, ARMC10, FOSL2, TAGLN2, FASTKD5, OBI1, NCEH1, MAST2, JMJD7, MTPN, PIAS1,
SLC6A7, PPARGC1A, CNGA4, KANTR, SMG8, BTBD9, RRP1B, UQCRB, RPS6KA1, CA2, TRAF7, ZFAND4, BORCS8, ARHGEF11, STRIP1, PON3, PLEKHG4B, NUP133, XIAP, STAM, MMS22L, IFT46, MAP7D1, ARMC3, PLCG2,
BST2, TK2, TMEM201, LY6H, SNRPB2, ZZEF1, ISG15, CSF1, PRMT7, DNMT1, MREG, ESYT2, FAM228B, PACC1, GADD45GIP1, UBFD1, DCAF7, NFAT5, DLST, SLC38A10, ZNF500, DDB1, TGIF2, CWC15, ZNF30,
ZDHHC12, SHC4, ABHD12, RPS27A, PEBP4, MOB3B, SEMA3A, TMEM121, IGFBP1, CEP128, FERRY3, NEK9, EBF4, HEXA, BCR, RNF26, MICU1, RAG1, CIMIP5, STK38, EFCAB14, CLXN, STXBP6, TFPI2, CRB3,
CCDC127, PPM1M, ZNF491, RPS11, CROCC, HMOX1, RAB5A, MOB1A, STX17, ANKRD28, PANK1, CPNE8, PRKCB, SNAI1, SLC35B1, SELENOS, RAB11FIP1, AGAP3, FBXO8, RPP21, PWWP2B, IQCE, RND2, KLF10, ATP13A4,
ZNF25, TCEAL4, ASAP2, OAS3, ADM, VMA21, P2RX4, UBE2L3, CDAN1, SIRT1, CKB, CISD2, GARRE1, PDGFC, UBE2B, ERF, TWF2, TMEM50B, MRPL39, ABAT, NSFL1C, MARS2, NCK1, ISOC1, HCN1,
SLC35A3, LRRC46, ZNF575, ZNF461, C22orf39, SMC1B, PHACTR1, TFF1, PRDX3, ZMYM4, GAL3ST3, ZNF197, ATL3, CCDC14, PRDX1, MAF1, FANCE, CXCL2, PDCL, PPM1L, IQANK1, BRD7, NUDT4, MARK4, POLR1B,
DOP1A, PALLD, SPRY4, FAM162A, MARCHF9, ANKRD12, LSS, DUSP16, SURF4, IP6K2, PRDM12, C2CD4A, TULP2, DACT3, TMEM203, RGS9, USP6NL, ECEL1, TCHP, SLC6A6, H3-3A, PPARGC1B, FKBPL, CLDN10, EDEM2,
TRMT61A, BMERB1, ZNF234, ATP6V1E2, TRIM9, PLEKHA5, HOXA4, ISY1, NKAIN1, ARMC5, IQSEC1, NKIRAS1, LPCAT3, ACTR2, SEC13, WWC3, ERCC3, NFKBIA, ERCC6L, KIF20A, LRP2BP, GMPPA, GTPBP3, GTSE1, SPACA5,
SNAI3, ANKS3, AHSA2P, CHCHD6, MPV17L, ACBD3, PEX10, EPC1, CAPN5, EEF1B2, PRMT2, NPRL3, MRPL45, NPC1L1, ITGAE, FRG1, RBM23, ZNF551, SLC25A32, NLGN1, IFFO1, VPS26C, MROH8, MAP3K7, RHOF,
MAN1C1, UCP2, SLC25A24, BDKRB2, EI24, AGXT, TNNI3K, DNAJA3, TMPRSS9, B3GAT3, GORAB, CELF1, LY75, DLX4, NASP, SMS, F8, IPO13, CTDNEP1, HACL2, MAF, SLC7A6OS, STEAP1, DEK, LIN7C,
TTC3, PPP4C, WDR33, CYP1A1, ASH2L, PSMC6, C11orf71, MRPS27, KLHDC3, PBDC1, DNAJC11, TNNC1, SLAIN1, ANP32E, TUBA1C, DLAT, RAE1, CAPN12, NOPCHAP1, HDAC2, SARS2, SACK1H, DUSP10, MELK, TMEM91,
CENPS-CORT, AFG2A, TMEM134, ZNF416, NNAT, PLEKHA1, ZFR, GTF2A1, CCNDBP1, NRTN, ARMCX3, ABLIM2, GJA3, VTN, CFAP210, TCF24, SCRN2, TEX10, KDM2A, TFDP1, CPTP, TNFRSF10C, TGOLN2, GLB1L, EMC10,
TRMT6, ACAD8, TBX20, SPPL3, PRPF40A, DOLK, PCID2, CNN3, COPS7B, SRI, RNF149, BARHL1, ALG13, SON, SATB2, BRSK2, HOXA9, CILK1, PRC1, DNAJC1, ATP6V0E1, DMRT2, SAP130, PSMG4, MRPL44,
BCL2, KLHL18, MTMR1, BANP, ATG13, KLHL28, FAM110C, SLC6A20, SERPINA3, TMEM68, POLD1, PSMB6, NUDT16L1, ZNF207, OPRK1, PRR29, HTR5A, BAZ2B, TAS1R1, DUSP3, MLLT3, ZNF561, RNASEK, RAB39A, ARFGAP3,
JAG1, ABHD12B, ZBTB1, HSP90B1, ZNF670, FBXO9, MDP1, KIF17, ARID5B, ATP8B2, FGF1, PDZK1IP1, FRAT2, TMEM144, UQCC4, RMI2, SLC16A6, JMJD6, ADNP, METTL5, STRADA, CFAP92, GPSM3, TRIM15, DNALI1,
PRXL2B, TINF2, SRSF7, C10orf143, NOVA1, LIF, FOXN2, EPB41L3, MDN1, TOR1AIP1, NSMCE2, ACOX2, FXYD2, TRABD2A, RHBDF2, EEIG2, BLOC1S6, DOK7, CPPED1, HAGH, ADCK1, RGMB, RPN1, HSPBAP1, BCL2L13,
GDAP2, LOC112694756, RFX3, NPC1, FXR2, SATL1, FBXO16, HDAC9, RASSF5, ARMC2, PMPCB, IZUMO4, PRCP, TET2, SNRPA, ZNHIT6, CRIP2, ROBO4, KLC1, THRB, IRAK4, ERBB2, CHN1, RIPK2, ABCG5,
CHM, TMSB10, PSD3, HMGXB4, B3GNT2, FKBP3, GSR, HEATR1, RPL8, IL13, EFNB1, CCNB3, C3AR1, RRM2B, SCAF8, GTF3C6, NSMCE3, SQOR, RBM19, VCPIP1, CPSF4L, MTRES1, HARS2, WDR26, GGA3,
PDK3, PAX8, BCAR3, TMEM105, SCAPER, SLC24A1, ITPR3, ERMAP, PEX13, ZNF438, ZNHIT1, BBS4, SLC35D4, UBR2, RAB5B, DRAM1, RNF208, POLA1, HOMER1, NME1, GEMIN7, XRN1, ZNF408, ZBTB45, SYNJ1,
BEND6, SLC9B2, CAND2, WIPI2, PSMD12, CCDC25, GALNT11, COX5B, CEBPZOS, USP37, PRR7, KRT8, ARHGDIB, KIF13B, SHFL, CDK5RAP1, LMLN, CRYZL1, HDHD2, NMT1, ZBED5, TEX38, TATDN2, MED29, RPUSD2,
KASH5, SLC25A16, SERINC5, ARL6IP1, SLCO3A1, SAG, SELENOW, NOC4L, PSMD9, MYH9, SCNN1G, MYNN, MAP3K5, ADAM22, ELMO2, PTPRE, SNRPC, PAAT, CDK9, AK6, TCF7L2, NOL6, SCLY, NR2C1, KCNG2,
ANKRD31, FASTKD1, LYSMD4, ZEB2, CCN5, GNAI3, SLC36A1, ZFP1, FGF13, RAB8A, TXNRD1, POLRMT, RPL24, NRN1, HSD11B1L, RASSF7, COMMD2, RNF10, ZBTB4, ZNF629, GYS1, ATPAF2, PKIB, GLRA1, GCNT3,
SKIC2, CRACR2A, TERF1, CCRL2, WDR13, ATP6V1G2-DDX39B, LSM12, PROM2, PPP2R2C, FOXJ3, POLR1F, IBA57, APH1A, STING1, CREB1, INO80E, LCN8, RPUSD4, TEAD1, CEP250, HOXB5, NICN1, DNPEP, LPAR3, CIZ1,
LSM14B, SKIL, TMEM42, POLR2C, GGPS1, SPATA7, INO80, MED28, PSMD2, YKT6, THSD8, ENHO, TXLNA, FAM171A1, SHC1, PIP4P2, CLNK, BLOC1S1, NEK2, RBMXL2, TIMM44, PIGK, RSPH3, GLT8D2, CNOT1,
FOXA3, ZFC3H1, MTHFD2L, FBXO11, RPL4, QRFP, MYOM3, NME4, NFS1, INAFM2, MAP3K20, RBMXL1, ACO2, ACAP3, CFAP73, BRWD1, ZNF521, RASGRP3, TMEM216, QTMAN, MAN1A1, THAP7, ENOSF1, DDX39B, CC2D2A,
KIAA0586, NR2E3, ZNF202, NEK11, WWP1, TOR1A, PDCD1LG2, HP, HIKESHI, TUBA1B, FBXW7, FXYD7, ACAT2, CIAO3, TNFSF9, MFSD6, CYP26C1, SFXN2, NLRX1, PLA2G2E, PDZD9, AP1S1, FKBP9, LHFPL6, PSMA1,
LARP6, MIEN1, NOXA1, METTL18, ERAL1, VPS37D, USP25, PPTC7, STX4, SPOUT1, SLC8A2, DDX5, SCAF11, TEX261, DIP2C-AS1, DAGLB, NOL4L, IFI6, NLN, NUBP1, ZNF133, KYAT1, SLC60A2, TBC1D7, B4GALT4,
TFR2, PTGFR, SEMA3B, FGF20, ZNF514, RPS21, RIPK4, KDM3B, RAB17, HK1, GAPDHS, SKOR1, IQGAP1, PIANP, KIAA1328, HNRNPH1, DTX2, TUBGCP3, RMDN3, FBXO31, LRG1, NDST3, ARHGAP44, NELFA, CIB1,
CST6, ARSB, TAF6, COCH, VEGFA, CLEC2D, SCML1, PRICKLE3, CHD3, TEP1, SH3BP4, KLRC1, NRG2, ODAD4, ECHDC2, GPI, FBL, TRAV36DV7, TMEM39A, ORAI2, SEZ6, GSDMB, TIGD4, PSME4, CDC37L1,
BIRC3, CYB561D2, ZNF141, MNS1, GFOD1, IFT38, PRR14L, RRP36, TKFC, RFK, VCAM1, TRMT10C, ITGB3, FRAT1, OPN3, RASGEF1A, TBC1D8, POLR2E, ANAPC5, CCNT2, IGFL4, MLKL, RUSC1, KCTD10, TUBB2B,
PIK3R3, AIFM2, VWA5B2, KRABD3, SERPINA11, PEDS1, BCS1L, POC1B-GALNT4, MSMO1, FNIP1, MT1H, CRISPLD2, CAPZB, SLC35A5, SIVA1, EML3, IRF2BP2, CTBP1, EXD3, SETD2, TELO2, KISS1R, RPL19, CNTFR, DISP3,
HSDL1, ZNF232, HKDC1, ZNF627, MTBP, ABCC5, ESYT1, CFAP69, MYT1, MGME1, CCDC74A, CREG2, CD46, NEGR1, ACTN1, GPNMB, ZFAND1, WDR83, LRRK1, HEXD, SEPHS1, PNKP, NANOS1, MEF2A, PROS1,
RPP30, GPATCH3, CEP57, MAGI1, YIPF6, SLC25A4, NEDD8-MDP1, ZNF774, NUDC, PMVK, POMP, NFATC1, WDR37, GPR83, SYT16, NDUFAF7, LPIN2, SETD5, MSANTD1, AIPL1, ELF1, EDC4, DCLRE1C, RASAL2, APBA1,
DNAI1, FTO, PPFIA4, NSDHL, ZNF267, KCTD6, BPHL, KAT7, TMEM177, JSRP1, CLIC1, MTMR3, IMP3, UBE2Z, ENTREP3, SACK1G, SLC2A6, SYNJ2BP-COX16, VASP, NUDT9, NIPSNAP3B, KIF2A, RAD54L, USP21, UGGT2,
NPL, ATP8A1, LAS1L, KIAA1586, LENG8, CCAR2, SOX13, PRPF38B, SMCO4, MPZ, ZNF300, TPP2, SHLD1, SOD1, CMSS1, UROD, TCAP, RAB21, CKLF-CMTM1, BFAR, BEAN1, EN2, KIAA1958, SF3B4, APOE,
PLA2G15, CHMP2B, NT5DC2, AHI1, TMEM132A, APBB1IP, DYRK3, TTC28, STX18, GFRA3, UGCG, ADAM17, DNTTIP1, BHLHA9, TRAF4, DNAH11, NF2, LRRC8C, ZNF160, GDI2, ORAI1, CEP70, YWHAQ, DCAF1, SEPTIN10,
EMX1, KATNAL1, PEPD, UFD1, AKAP17A, RPL29, SPTLC1, TNFRSF14, DNAAF4, DCDC2C, TP53BP1, RAPGEFL1, INHBA, SAP18, GCLC, SAP30BP, PRTFDC1, COG7, POGLUT1, SMYD3, TIMM10B, CCDC22, AIFM1, PTCD1, ASB18,
DUSP19, IL17RA, PRPF38A, SHISA9, RPL15, ADAMTS17, C1orf53, FRS3, YAF2, TCP11L2, PMEL, NUP62, ERCC4, NDE1, SKIC8, PHF8, SNRPG, UEVLD, BRCC3, ROBO3, C2CD3, C4orf33, GIGYF2, MIER1, VPS50,
FKBP15, RDX, USP22, SEC23B, RHBDL1, GXYLT1, NDUFB3, HIBADH, SUMF2, DAB2IP, COA4, TJP1, NINJ2, SPPL2A, EMC4, HECTD2, CLPTM1L, EIF4E2, HES6, HEMK2, EIF4EBP3, LLGL2, ERVK3-1, LRCH4, IQCN,
ETNK1, MED12L, ZNF429, FOXO3, DDA1, ACACB, ITPRIPL2, MGAT3, PRKAA2, NAGPA, NHSL3, CHCHD10, ZBTB40, NDRG4, TMEM37, MAP3K1, ENSA, GOLPH3, ZNF710, MAP3K6, NIBAN2, SUN3, PTPRF, RABL3, CAPN10,
RALGPS2, ACSL1, BMP8B, FBXO3, CAMKV, ZNF483, UNC13D, ZBTB41, SLC9A5, RAB9A, CEP57L1, FAM89A, UBAP1L, CEBPB, ANKRD10, RASSF4, KAT2A, APEH, EIF3M, NOTCH2NLA, GTF2E1, TONSL, CSAG1, VPS13C, NAT8,
ZNF140, WASF1, TIMM22, TACR2, NEURL4, URB2, OAZ1, SMIM30, SYT13, PIGT, DNASE2, ITGB1BP1, FBXL5, CDK11B, TRIM16L, KPNB1, SLC12A2, SPRYD3, VPS33B, LAT2, CDC40, PHF23, ADGRL1, SH3TC1, POMGNT1,
IRF2BP1, ITCH, ACSM5, HACD4, ATP13A2, SEMA4C, CCDC28A-AS1, MGAT5B, NIBAN1, PEX39, SUGP2, CHIC2, SHROOM1, ENTPD6, FHOD1, WDR90, STK17A, XPNPEP3, SP7, DHX33, CARS2, CCNL1, CLN5, GEMIN8, CYSTM1,
KRR1, RGL3, ATP5MG, TMEM98, GAN, PLEKHN1, MKS1, FABP6, LAPTM4A, DGCR8, C6orf47, COX6A1, ADAMTS3, NOTCH1, EIF2S2, SNX12, NUDCD1, TP53BP2, C3orf86P, MFF, MRPS21, GTSF1L, CD2BP2, DGKA, NSMCE4A,
UFSP1, SNCB, NDUFAF3, HEBP2, LRATD2, SAFB, EIF1, FAM199X, NUP188, TWF1, KATNAL2, IQCK, GPX3, NR4A3, PLD3, CORO1B, CDC27, PEX19, PRRT2, RTN3, VPS8, TLN1, SNF8, COG5, NHLRC3,
M6PR, TPX2, RIBC2, SPART, WDR91, MED19, DDX18, POLR1D, HOXA10, NVL, SIX4, MYBPC2, PAPSS1, ZNF576, SLC5A5, MYSM1, DNAAF1, COL8A2, KIF5B, CXXC4, RMC1, ATP11B, HAS1, GTPBP8, MNX1,
PITX2, RNF19A, GPR157, GLCCI1, DEMA1, STIMATE, MMS19, CELSR3, FBLN1, KLHL24, U2AF1, TYRO3, EAPP, SLC5A3, EEF1AKMT4-ECE2, MYO18B, TAF3, TEKT2, UGGT1, S100A2, EIF4G2, BRIX1, EXOC1, THY1, SLK,
TTLL3, ZDHHC9, SYTL3, RGCC, ZNF586, MLST8, EEF1AKMT3, NME7, ATP5MF-PTCD1, TRIQK, MORN4, TSC1, PTPA, GCN1, MYO1E, MASP1, HRH1, CASP4, MAP2K1, SRGAP1, METAP1D, DYNLRB2, WDSUB1, ADAMTSL5, SEC11C,
ZBTB5, ANKRD65, ST20, ZNF212, TBC1D1, GJC2, STAP2, MCM8, INTS1, WASL, TPRA1, STT3A, HSPA2, ACVR1, CDC42EP4, WDFY1, RNF8, RPS19BP1, RAB8B, FKBP4, MRPS11, BUB1B, CHRAC1, HGH1, PXK,
BNC2, PUS1, UNC13A, CLN3, MYLIP, TMEM18, ZNF746, PHF21B, ADH5, VAT1L, PSMD7, NREP, H2AC6, NDUFV3, DCAF16, SLC43A2, PNISR, TMEM168, F10, PRKACA, PDZD8, SS18L2, OSBPL6, CNTNAP1, SGO1,
FN3K, APOBEC3B, STEAP1B, TTC7A, MED7, CDCA8, UBE2L5, HYAL2, CCDC9B, IGF2BP2, KIF1C, RRAS2, EGR4, KNL1, MRPL12, HOMEZ, RGP1, ZBTB42, SRSF1, TCERG1L, GRM8, DNAAF2, STK17B, TTF1, DIO2,
DDRGK1, FBXO33, ZDHHC6, ZSWIM6, AK5, AGPAT3, DYNLT2, LGMN, CENATAC, PAPOLA, CYP27B1, COG6, GPS2, FAM156A, GDI1, SLC22A15, VEZF1, MSH2, SH2D6, KCTD20, TIMM8A, UGT8, PAIP2B, LEO1, PCSK5,
HLA-DMA, TLE4, PMM1, HECTD4, CFAP299, PPCS, R3HDM1, TRAPPC12, PADI1, NRXN3, ASRGL1, UBE2F-SCLY, C9orf43, TNFAIP8, PHETA1, MAFA, SENP1, RPL39, TM9SF3, TRAPPC6B, KANSL2, LAMTOR5, VPS35, RBM34, KCNG3,
PDIA2, MED1, NCAM2, NAT10, NDRG3, CHCHD4, GATAD2A, POTEH, DET1, ANXA4, DLG5, NUS1, RSU1, TMEM259, C17orf67, FANCM, FRMD8, DPH2, EIF4A2, VRTN, MTMR14, UBAC1, SERHL2, AGMO, AFDN,
MYL6, PLEKHG5, WRAP53, UTP14A, SNED1, MXRA8, RHBDD2, RGS4, SOX30, IDH3G, AAR2, TRIM46, CLBA1, RETREG1, GGCT, TWSG1, ZNF770, TOMM40, CWC22, CCSER2, ABHD14A, FMN2, TADA3, ASB13, MAP4K5,
CFAP300, GLE1, NRP1, RUNX2, ERO1A, NAA20, PAXBP1, PRDM2, WASF2, APBA3, SIX5, MIEF2, ASAP3, POLR3A, VDAC1, CABLES2, SPMIP8, NSUN4, PSMB9, TBC1D15, SOAT1, AASDHPPT, CNP, VPS26B, ZNF552,
REV1, MBD5, ATXN7L1, ATP8B1, CCM2, INSL6, ZBED6, TTYH1, CRIP3, ATP23, JOSD2, CCDC17, ACOT13, PHYKPL, TET3, MRPL28, CHIT1, CALCOCO2, BRD9, AKIP1, ZNF384, ZNF530, EIF4B, AP4S1, DUSP12,
RSPH10B2, KLHL32, GRAMD1A, STARD3, SMARCD3, SEZ6L2, CCDC150, ARHGAP28, PPIA, ENKUR, KLHL36, PCYT1A, BMP2K, NUDCD3, MLPH, EFHC1, FKBP7, PFKFB2, LRIG2, ALG3, TRIM36, IGF2BP3, SP140L, WDR7, ELL2,
THOP1, MSI1, CD151, FKBP2, PTPRK, ZNF304, ABI3, RAD51B, PHKA2, SEMA5A, MAP1A, PTCD2, MIEF1, PDXDC1, CACNA1H, ANKEF1, CHLSN, LRFN5, USP20, SEPTIN11, CAPS, ANKRD20A4P, PEX12, ZNF837, ZPBP2,
KIAA1143, NSD1, CCT8, COLGALT1, MAP3K11, VMAC, EXOC8, SLC2A9, ARPC3, LRRC42, TK1, ISM1, EMC1, AFAP1L1, BRF2, ZNF182, PRSS23, ALDH3A2, CUL5, USP27X, PDRG1, CHD6, ANO6, PDE6D, PROSER3,
RTF1, CMC1, HLA-DMB, SCARB1, MSL1, UBE2J1, HSD3B7, UPRT, KCNN4, ODF2L, CSAD, REEP6, DUSP18, ZNF653, MLEC, CBR1, KATNA1, TCEANC2, NALCN, ZNF628, PCDHB2, CLCN4, ZNF721, ACCS, CTNNB1,
RER1, LIME1, IPO11, TRMT44, ANKRD53, DUSP1, PNMA8C, RAP1GDS1, SEC14L1, TMED9, CHSY3, CHPF, NKIRAS2, CORO1C, RUVBL2, STK32C, PDGFD, ATP5PD, TMEM126A, WNT6, EFNA5, MCL1, TRAP1, CYP26B1, TPD52,
TXNRD2, DUSP7, FOXRED1, TRAM1, ADAP2, MAN2B2, ARHGEF33, ENPP1, TAMALIN, NUP54, HDLBP, HNRNPUL2, TBC1D20, UFC1, EXOSC9, LCMT1, ANKRD42, ABHD15, TSLP, MSH5, MAPK8IP1, P2RX5, POLD2, GIPR, C2orf78,
SYBU, SORT1, TSPAN31, API5, DERL3, APOL3, B3GNT4, PITPNC1, MEA1, SLC25A26, NFYC, DESI1, ANAPC11, LAMA1, DNAJC24, FAM241B, TIPARP, SLC35A4, TEDC2, NAE1, UBA2, SLC75A1, ZNF554, SRP68, SLC25A13,
ATG10, LRRC40, PARP16, TUBGCP2, USP39, H3C1, PPP2R3A, SLC6A4, USP15, UBE3A, CCDC137, HMBS, ADGRG6, BCAT2, SLC35F3, LRP5, CUL7, SARS1, VPS16, MIGA1, DECR2, GSTP1, TAF1, AKAP7, ZNF791,
MNT, P2RY6, MED8, ILDR2, NDUFAF8, MALT1, PAIP1, SIGMAR1, PARD3, BRD10, WTIP, ABLIM1, PSIP1, UQCR11, FBXW2, PNMA5, TMX1, PIGV, DAPK1, SLC35B2, S100A11, FBXO43, H1-5, VWA7, RPL31,
TSPAN13, ANTXR1, BCAS3, PARP6, DNAJA1, C11orf96, DRAP1, SVOP, C1orf167, AGTPBP1, APOC2, PIWIL1, TMX3, ELP3, DLG2, DEPDC4, MESD, IFT54, MAP2, GCAT, HCFC2, MLLT6, BAZ1B, KIN, VCF2,
ARCN1, SREK1, FAM53A, PCBD2, MID1IP1, SCRT1, H2BC17, OGFOD3, YARS1, PUS7L, PVR, MAPK11, TMEM170B, GFI1, MAPDA, MCOLN1, CPT1B, PLEKHA8, CAPS2, APOM, DENND2A, THUMPD3, HYCC2, ECD, ACOT8,
NDUFA12, PGAP4, PDIA5, GCHFR, CFI, SKAP1, DIS3L2, DERL2, VIM, EFCAB5, CAMLG, DTX3L, RYBP, S100P, PTPRH, INTS9, RBMS1, WHR1, GTF2H1, KAZN, SRGAP3, PIGF, COPG2, PSMB1, MARCHF1,
CHRNE, MCRIP2, ZNF365, APC, SCD, DIPK1A, PELP1, LMAN1, MPLKIP, MEX3D, RAB28, ZNF621, GSTA4, MRGBP, PRKCH, FNDC11, MEIS1, ASPH, RNGTT, NRBP2, SLC29A4, H2AC14, CYP11A1, CXCL12, XKR8,
ZNF546, DENR, METTL2B, FAM184A, UNC50, KLB, GVQW3, TMEM14A, SPIN4, TWNK, TBC1D5, FOXA1, S100PBP, USP40, SELENOK, NRBP1, TP53INP2, DELE1, GAREM1, FIBCD1, ECI1, POLE, ZNF16, PET117, VDR,
NBL1, TTLL5, KLHL2, SINHCAF, SPACA9, NDUFA3, DIABLO, GPKOW, RRAGA, YEATS2, NRARP, PIERCE2, RBM14, GPR17, FGA, SAMD10, CFAP53, ZNF431, CRIM1, PABPN1, ATP6V0D1, FBXO5, UBE2D4, BORA, TRIM41,
SLC39A11, POLG, KDM6A, ZNF559, SVIL, DOC2A, ZFYVE27, IER5L, PIP4P1, PIGW, PODXL2, CPE, OGT, BOD1L1, POLA2, SEC16B, H2AC4, TIRAP, ENTPD2, NEDD4, FKBP11, AXIN1, CFAP52, C17orf75, PANX1

Transcription factor: ZHX2 (zinc fingers and homeoboxes 2)
